# Mullerian duct regression

Organism: Xenopus tropicalis
Source: Gene Ontology annotations
Aspect: biological process
Evidence codes: IBA biological aspect of ancestor

The process in which the Mullerian ducts, primordia of the oviducts, uterus and upper vagina, undergo regression in male embryos.

Genes annotated directly (1):
- amh (anti-Mullerian hormone): involved in, IBA

Identifier: GO:0001880
Parent terms: is a developmental process involved in reproduction; is a anatomical structure regression; part of male sex differentiation
